Organism: Homo sapiens
Source: Gene Ontology annotations
Aspect: molecular function
Evidence codes: IBA biological aspect of ancestor; IEA electronic annotation; IPI physical interaction

Genes annotated directly (17):
- GRIA1 (glutamate ionotropic receptor AMPA type subunit 1): enables, IEA
- NPC1L1 (NPC1 like intracellular cholesterol transporter 1): enables, IPI with MYO5B PMID:19542231
- RAB10 (RAB10, member RAS oncogene family): enables, IPI with UniProtKB:Q99104 PMID:22908308; IBA
- RAB11A (RAB11A, member RAS oncogene family): enables, IPI with MYO5A PMID:24006491; IEA
- RAB11B (RAB11B, member RAS oncogene family): enables, IPI with MYO5A PMID:24006491; IEA
- RAB14 (RAB14, member RAS oncogene family): enables, IPI with MYO5A PMID:24006491
- RAB25 (RAB25, member RAS oncogene family): enables, IPI with MYO5A PMID:24006491
- RAB27A (RAB27A, member RAS oncogene family): enables, IEA
- RAB27B (RAB27B, member RAS oncogene family): enables, IPI with MYO5A PMID:15357836
- RAB39B (RAB39B, member RAS oncogene family): enables, IPI with MYO5A PMID:24006491; IBA
- RAB3A (RAB3A, member RAS oncogene family): enables, IPI with MYO5A PMID:24006491; IBA; IEA
- RAB3B (RAB3B, member RAS oncogene family): enables, IPI with MYO5A PMID:24006491; IBA; IEA
- RAB3C (RAB3C, member RAS oncogene family): enables, IPI with MYO5A PMID:24006491; IBA; IEA
- RAB3D (RAB3D, member RAS oncogene family): enables, IPI with MYO5A PMID:24006491; IBA
- RAB6A (RAB6A, member RAS oncogene family): enables, IPI with MYO5A PMID:24006491
- RAB6B (RAB6B, member RAS oncogene family): enables, IPI with MYO5A PMID:24006491
- RAB8A (RAB8A, member RAS oncogene family): enables, IPI with MYO5A PMID:24006491

GO term: myosin V binding
Binding to a class V myosin; myosin V is a dimeric molecule involved in intracellular transport.
Identifier: GO:0031489
Parent terms: is a myosin binding
